Spinocerebellar Ataxia Type 4
Homo sapiens, DisGeNET, all sources

UMLS: C0752122
Class: Disease or Syndrome

Score 0.3 or more (35):
- CACNA1A (calcium voltage-gated channel subunit alpha1 A)
- FOXC1 (forkhead box C1)
- GFI1 (growth factor independent 1 transcriptional repressor)
- GRID2 (glutamate ionotropic receptor delta type subunit 2)
- GRM1 (glutamate metabotropic receptor 1)
- MME (membrane metalloendopeptidase)
- PPP2R2B (protein phosphatase 2 regulatory subunit Bbeta)
- PRKCG (protein kinase C gamma)
- ATXN1 (ataxin 1)
- ATXN2 (ataxin 2)
- ATXN7 (ataxin 7)
- SPTBN2 (spectrin beta, non-erythrocytic 2)
- TRPC3 (transient receptor potential cation channel subfamily C member 3)
- CACNA1G (calcium voltage-gated channel subunit alpha1 G)
- RUBCN (rubicon autophagy regulator)
- STUB1 (STIP1 homology and U-box containing protein 1)
- NOP56 (NOP56 ribonucleoprotein)
- AFG3L2 (AFG3 like matrix AAA peptidase subunit 2)
- CIC (capicua transcriptional repressor)
- PLEKHG4 (pleckstrin homology and RhoGEF domain containing G4)
- TDP2 (tyrosyl-DNA phosphodiesterase 2)
- WWOX (WW domain containing oxidoreductase)
- ANO10 (anoctamin 10)
- CWF19L1 (CWF19 like cell cycle control factor 1)
- SNX14 (sorting nexin 14)
- SCYL1 (SCY1 like pseudokinase 1)
- ELOVL5 (ELOVL fatty acid elongase 5)
- UBA5 (ubiquitin like modifier activating enzyme 5)
- RBM17 (RNA binding motif protein 17)
- TTBK2 (tau tubulin kinase 2)
- VWA3B (von Willebrand factor A domain containing 3B)
- SYT14 (synaptotagmin 14)
- ATXN1L (ataxin 1 like)
- TGM6 (transglutaminase 6)
- CCDC88C (coiled-coil and HOOK domain protein 88C)

Score below 0.1, mostly text-mined (1):
NFAT5
